Organism: Homo sapiens
Source: Enrichr library DSigDB
Set type: genes related to a drug: targets, kinase assay hits, perturbation signatures and literature links
Resource: http://tanlab.ucdenver.edu/DSigDB/DSigDBv1.0/

Genes (78):
CYP2D6 ABCA1 IL2 MDM4 HBB EHMT2 TDP1 ASRGL1 BCR CYP2C9 NPM1 TSC1 YWHAG CHEK1 DCK MTX1 MDM2 ALB MPO CDT1 NCOA3 CYP1A2 RHO TACR2 EFS
TRAF3 KIT NSG1 TAF8 PAX3 DDR2 MTOR CEBPZ BRCA1 CYP3A4 GLI2 CASP3 APOBEC3B CSF2 BCL2 CPEB1 CD34 AURKB CCND1 TRAPPC9 CYP2C19 PHETA1 RARA PML ABCG2
CDCA7L ATP8A2 PGAP1 FLT1 MYC CYREN PARP2 AR ATN1 BCL2L1 SRSF1 KALRN TP53 CD55 IL6 LDHA MCL1 IL3 IFNA17 IGHMBP2 SLC29A1 STXBP1 TPM3 PGP USO1
CSF3 JAK2 CR1

Set: cytarabine BOSS
